neuron cell-cell adhesion
Homo sapiens, Harmonizome dataset GO Biological Process Annotations 2015

The attachment of a neuron to another cell via adhesion molecules. (Gene Ontology, GO_0007158)

Link: http://amigo.geneontology.org/amigo/term/GO:0007158
Set type: biological process

Genes (15):
NRXN2, NRXN3, NLGN4Y, TNR, CDK5R1, NLGN2, NINJ2, NRXN1, ASTN1, NCAM2, RET, NLGN1, NLGN4X, NLGN3, CNTN4
